Organism: Mus musculus
Source: miEAA, miRPathDB GO Molecular function mature

microRNAs (5):
mmu-miR-135a-5p, mmu-miR-135b-5p, mmu-miR-2861, mmu-miR-369-5p, mmu-miR-713

microRNA set: proximal promoter sequence-specific DNA binding
